teniposide
Homo sapiens, Probes & Drugs

Targets (4):
- TOP2A (DNA topoisomerase II alpha): inhibitor; cellular pActivity 4.2; drug target
- ABCC3 (ATP binding cassette subfamily C member 3): cellular pActivity 4.69
- ABCC4 (ATP binding cassette subfamily C member 4 (PEL blood group)): cellular pActivity 4.46
- TOP2B (DNA topoisomerase II beta): inhibitor; cellular pActivity 4.2; drug target
